# sebaceous gland disease

Organism: Homo sapiens
Source: Harmonizome dataset GWASdb SNP-Disease Associations
Set type: disease
Association: gene-disease associations by manual GWAS curation
Measurement: genetic association by data aggregation from genome-wide association and other genetic association studies

A skin disease that is located_in the sebaceous gland. (Human Disease Ontology, DOID_9098)

Genes (7):
WWOX PPP3CA PHF12 THRB CGNL1 LOC646890 COL28A1

Link: http://jjwanglab.org/gwasdb/gwasdb2/gwasdb2/go_trait/DOID:9098
